GO term: positive regulation of inner ear receptor cell differentiation
Species: Macaca mulatta
Database: Gene Ontology annotations
Description: Any process that activates or increases the frequency, rate or extent of inner ear receptor cell differentiation.
Identifier: GO:2000982
Synonyms: positive regulation of inner ear hair cell differentiation
Parent terms: is a positive regulation of mechanoreceptor differentiation; is a regulation of inner ear receptor cell differentiation
Regulates: positively regulates inner ear receptor cell differentiation
Aspect: biological process
Evidence codes: IEA electronic annotation

Genes annotated directly (1):
- ATOH1 (atonal bHLH transcription factor 1): involved in, IEA
